Organism: Mus musculus
Source: Alliance of Genome Resources curated wild-type expression
Aspect: anatomical structure

Genes expressed here (2):
- Eya1 (EYA transcriptional coactivator and phosphatase 1): (TS14, RNA in situ) PMID:16018995; (TS17, RNA in situ) PMID:16018995; 2 more
- Bmp4 (bone morphogenetic protein 4): (TS17, RNA in situ) PMID:16018995

Structure: nephrogenic cord caudal part
Identifier: EMAPA:37999
Parent terms: part of nephrogenic cord
